ZNF668 (zinc finger protein 668)
Homo sapiens, ChEA3 tissue library, circulatory

Content: genes co-expressed with the factor in samples of this tissue

Co-expressed genes (300):
STUB1, B4GALT2, JOSD2, DEXI, SCYL1, KCTD17, FLYWCH2, FKBP8, PCBP4, CHLSN, YIF1A, RNF187, ABHD16B, PTDSS2, YIF1B, TRADD, SDF4, ANTKMT, PRR7, B3GALT6, PORCN, KIAA2013, FASTK, B4GALT7, LMF2,
SLC52A2, ARFGAP1, ZNHIT2, GIPC1, METRN, TMEM115, ISOC2, LRFN4, MPG, SSH3, CCM2, ABCF3, GPS1, SPRN, ABCB8, TWF2, MAEA, CFAP410, SDHAF1, ROGDI, MMP17, HPS6, AGPAT2, MAP7D1, ACTL10,
OGFOD3, C11orf68, AMPD2, COPE, HDAC11, AP2A1, NR1H2, NCDN, CCNQ, THAP4, NCLN, LRRC73, NME4, ERCC2, RPS6KA4, RNF25, R3HDM4, RELL2, CPTP, RFNG, TRIP6, SH3BP5L, PYCR1, HGH1, SHB,
CD151, PUSL1, AGAP2, CBX8, SLC39A13, NR2F6, BAD, RABGGTA, TSSK6, TSEN34, EVI5L, CLTB, SLC4A2, GMPPA, SLC25A22, PHLDA3, PREB, ERBB2, ESS2, SHARPIN, UNC119, SLC75A1, CDIPT, SLC35B2, KIF7,
TP53I13, TMEM250, GPAA1, ST3GAL3, UFSP1, ZFPL1, SKIC2, FXR2, RNH1, DOHH, CFAP184, TMEM161A, SEPTIN9, LRP3, TPRN, TEX264, GAMT, MFSD12, PHF23, SLC25A1, ALKBH6, KTI12, TSR3, ABHD8, SIRT6,
DDX49, DRAP1, FAM86EP, PPAN, POLR3H, SLC61A1, MAP2K2, CHMP6, CHID1, MED22, NAT14, DVL1, PELI3, SYDE1, SLC25A11, NCKIPSD, SLC39A3, SLC38A12, RING1, ALG3, TSPAN4, TMEM256-PLSCR3, GJD3, SPRYD3, GFUS,
B3GAT3, ATP5MF-PTCD1, ZNF837, CRAT, MAP3K10, SHISA4, FDX2, ERCC1, LRWD1, GCAT, PAOX, MYDGF, ASCC2, NAT9, BORCS8-MEF2B, RRAS, CLPP, TBC1D10A, TESK1, VPS26B, DDX41, NRSN2, ABCD1, SCO2, DAGLA,
METTL26, PEX11G, TSPO, SNAPC2, C8orf82, ZNF446, CENPB, JMJD4, AJM1, MAPK7, ATP13A1, FLYWCH1, SLX9, IQCE, TMED1, PTGES2, ECE2, PLPPR2, RAB24, ZDHHC12, MAP1LC3A, P4HB, SLC16A3, SLC33A2, QTRT1,
RBM42, PPP2R5B, REEP6, OTUD5, PYCR3, FBF1, FBXW9, C1orf122, ATG4B, GLI4, IKBKG, ATG101, TADA3, ZNF672, MCAT, CDK5, NDUFS8, NPRL2, TMEM121, ZBTB45, SLC66A2, RIN1, TBL3, TMEM141, ZMYND19,
NSMF, NUBP2, MLST8, ASMTL, RABAC1, PIN1, PARS2, KLC2, TRABD, CENPT, FAAP20, NACC1, MIF, G6PC3, IRF2BP1, PITPNM1, CFAP119, FKBPL, TRIM11, PIGZ, FAM53A, MRPL4, DCTN1, ANO7, MOSPD3,
TRMT2A, FZR1, REXO4, TMED9, TMED3, TMUB1, SLC45A1, RHBDD3, IDH3G, FAM174C, CCDC124, P3H4, PLIN3, RTN2, PDLIM7, CACNB1, SNPH, DBNL, RIC8A, NUDT22, KLF16, LRRC14, CHPF2, AAMP, SWI5,
RHBDL1, EHD1, SENP3, TSPAN17, ARSA, SLC66A1, JMJD8, GRHPR, CTDP1, OXLD1, PIK3R2, LHPP, FAM50A, EOLA2, EVA1B, AKT1S1, DDRGK1, GPC1, FBXL9P, HYAL3, CTB-50L17.10, TMEM222, THAP8, PEX14, GET3
